# CILOSTAMIDE

Organism: Homo sapiens
Source: Probes & Drugs

Targets (19):
- ALDH1A1 (aldehyde dehydrogenase 1 family member A1): biochemical pActivity 4.45
- BLM (BLM RecQ like helicase): biochemical pActivity 5.0
- CHRM1 (cholinergic receptor muscarinic 1): biochemical pActivity 4.75
- CYP1A2 (cytochrome P450 family 1 subfamily A member 2): biochemical pActivity 4.5
- CYP3A4 (cytochrome P450 family 3 subfamily A member 4): biochemical pActivity 4.9
- HPGD (15-hydroxyprostaglandin dehydrogenase): biochemical pActivity 4.75
- HSD17B10 (hydroxysteroid 17-beta dehydrogenase 10): biochemical pActivity 4.5
- KDM4E (lysine demethylase 4E): biochemical pActivity 4.57
- KMT2A (lysine methyltransferase 2A): biochemical pActivity 4.85
- MEN1 (menin 1): biochemical pActivity 4.85
- PDE1A (phosphodiesterase 1A): biochemical pActivity 4.66
- PDE1B (phosphodiesterase 1B): biochemical pActivity 4.66
- PDE1C (phosphodiesterase 1C): biochemical pActivity 4.66
- PDE3A (phosphodiesterase 3A): biochemical pActivity 7.7
- PDE3B (phosphodiesterase 3B): inhibitor; biochemical pActivity 7.3
- PDE5A (phosphodiesterase 5A): biochemical pActivity 5.15
- PMP22 (peripheral myelin protein 22): biochemical pActivity 4.12
- PTAFR (platelet activating factor receptor): cellular pActivity 5.57
- TSHR (thyroid stimulating hormone receptor): biochemical pActivity 5.75
